Organism: Homo sapiens
Source: Enrichr library GO Biological Process 2026
Set type: genes annotated to a Gene Ontology biological process
Resource: http://www.geneontology.org/

Genes (53):
- ABCD1 (ATP binding cassette subfamily D member 1)
- ABCD2 (ATP binding cassette subfamily D member 2)
- ACER3 (alkaline ceramidase 3)
- ACSBG1 (acyl-CoA synthetase bubblegum family member 1)
- ADGRG6 (adhesion G protein-coupled receptor G6)
- AMIGO1 (adhesion molecule with Ig like domain 1)
- ARHGEF10 (Rho guanine nucleotide exchange factor 10)
- B4GALT5 (beta-1,4-galactosyltransferase 5)
- B4GALT6 (beta-1,4-galactosyltransferase 6)
- BCAS1 (brain enriched myelin associated protein 1)
- CADM4 (cell adhesion molecule 4)
- CFH (complement factor H)
- CMTM8 (CKLF like MARVEL transmembrane domain containing 8)
- CNTNAP1 (contactin associated protein 1)
- CXCR4 (C-X-C motif chemokine receptor 4)
- DEGS1 (delta 4-desaturase, sphingolipid 1)
- EIF2B2 (eukaryotic translation initiation factor 2B subunit beta)
- EIF2B4 (eukaryotic translation initiation factor 2B subunit delta)
- EIF2B5 (eukaryotic translation initiation factor 2B subunit epsilon)
- EPB41L3 (erythrocyte membrane protein band 4.1 like 3)
- GAL3ST1 (galactose-3-O-sulfotransferase 1)
- GPC1 (glypican 1)
- GPM6B (glycoprotein M6B)
- HES5 (hes family bHLH transcription factor 5)
- HYCC1 (hyccin PI4KA lipid kinase complex subunit 1)
- KLK6 (kallikrein related peptidase 6)
- LGI4 (leucine rich repeat LGI family member 4)
- MAL (mal, T cell differentiation protein (MAL blood group))
- MAL2 (mal, T cell differentiation protein 2)
- MALL (mal, T cell differentiation protein like)
- MARVELD1 (MARVEL domain containing 1)
- MBP (myelin basic protein)
- MPZ (myelin protein zero)
- MYOC (myocilin)
- MYRF (myelin regulatory factor)
- NF1 (neurofibromin 1)
- NFASC (neurofascin)
- PARD3 (par-3 family cell polarity regulator)
- PLLP (plasmolipin)
- PLP1 (proteolipid protein 1)
- PMP22 (peripheral myelin protein 22)
- SBF2 (SET binding factor 2)
- SCN2A (sodium voltage-gated channel alpha subunit 2)
- SCN8A (sodium voltage-gated channel alpha subunit 8)
- SELENOI (selenoprotein I)
- SIRT2 (sirtuin 2)
- SKI (SKI proto-oncogene)
- SLC8A3 (solute carrier family 8 member A3)
- SOX10 (SRY-box transcription factor 10)
- TMEM163 (transmembrane protein 163)
- TNFRSF21 (TNF receptor superfamily member 21)
- TPPP (tubulin polymerization promoting protein)
- ZNF24 (zinc finger protein 24)

Set: Myelination (GO:0042552)
